oxo-acid-lyase activity
Nakaseomyces glabratus CBS 138, Gene Ontology annotations

Catalysis of the cleavage of a C-C bond by other means than by hydrolysis or oxidation, of a 3-hydroxy acid.

Identifier: GO:0016833
Synonyms: oxo-acid lyase activity; oxoacid lyase activity
Parent terms: is a carbon-carbon lyase activity
Child terms with annotated genes: anthranilate synthase activity (1); isocitrate lyase activity (1)
Aspect: molecular function
Evidence codes: IEA electronic annotation

Genes annotated directly (1):
- CAGL0C01595g: enables, IEA

Further genes annotated to more specific terms (2):
- CAGL0F00253g
- CAGL0L09273g
